Organism: Homo sapiens
Source: ChEA3 tissue library, fibroblast
Content: genes co-expressed with the factor in samples of this tissue

Co-expressed genes (300):
MSH2, MSH6, FTCD, DHRS2, LRPPRC, OR7E19P, ESCO2, H1-3, ZNF733P, NKX2-1, PPM1B, ZNF738, ZNF714, H1-4, CTD-2561J22.2, ZFP30, ZNF479, RP11-255H23.2, SFTA3, ZNF723, H1-2, OR7H1P, H2BC8, ZNF676, NUP155,
H2AC13, ZNF699, H2BC18, H2BC9, ZNF727, AACSP1, SLC9A3P2, H1-5, RNMT, ZNF729, ZNF98, KNTC1, MCM3, H2BC27P, FRG2EP, RP11-73B8.2, ZNF525, PSG9, TEX19, BNIP3P30, LMNB1, MEIOB, NUCKS1, HELLS, KLHL23,
ZNF492, ANAPC1, ZNF679, POLA1, ZNF850, H2BC12, CCT5, H3C11, H2BC5, FAM169A, C1QL4, CDCA7L, WNK3, ZNF695, H3C8, ZNF43, RP11-15H20.8, CCDC144NL, ICE1, H3C7, NUP205, TICRR, OR2L13, H2AC17, ZNF607,
H1-6, VN1R88P, ZNF678, MCM2, VWDE, CAPN6, TET1, H2AC16, DIDO1, PPIAP31, FHIP1A, DNA2, PSIP1, ZNF732, SUMO2P6, SALL3, STRBP, BNIP3P31, G3BP1, RRP1B, SKP2, H3C10, ZNF121, NKX2-8, IGF2BP3,
RP5-862P8.2, ZNF93, FOXN2, DEK, DNAH11, ZNF542P, XRCC5, PAWR, H2BC17, H2BC4, BLM, HSP90AB1, IGF2BP1, BNIP3P35, TPI1P1, TRIM71, H2BC7, WDR74, HAUS6, H2AC19, H2BC14, LIFR, CSE1L, ESRP1, LIN28B,
BCHE, H3C12, CECR2, POLR3G, DPPA4, TTI1, ZNF849P, H3C15, H3C14, DTL, GRID2, GID8, ZNF92, MCM7, H2AZ2, P2RY1, PPIAL4A, TMPO, HSPD1, AC004004.2, H2AC11, CTD-3105H18.16, CXADR, AHCY, TMEM97,
SLCO4A1, AC092569.2, TDRKH, H2BC10, RPS6KA1, H2BC13, THAP12P8, LRATD2, NR6A1, RP3-375P9.2, RNASEH1P1, USP44, BUB1B, H3C1, H3C2, NANOG, MCM10, MPP7, NOS2, HASPIN, RMI2, L1TD1, ADGRV1, TC2N, RP11-313J2.1,
HLTF, ORC1, USP9X, LIN28A, KRT18P20, H4C11, CHAF1A, JARID2, CCDC88C, MDN1, TRIM24, STOX1, CHD7, H2BC11, H2AC8, RP1-34B20.21, PPP1CC, GMPS, DGKK, SALL4, EIF3B, TTC9, ACVR2B, USP37, H2AC6,
H2BC21, SYNE2, KIF11, ERCC6L, SEPHS1, SALL2, CDCA7, FIGNL1, H2BC6, GRID2IP, BUB1, NPM1, SET, GABRB3, RP11-24M17.3, ALPG, MARK2P11, LIG3, BEND4, F11R, ALYREF, NASP, PLS1, DDX18, KIRREL2,
CALM2P1, PROKR1, SUPT16H, ZNF718, CRIP3, KDM6A, DCP2, KDM1A, PASK, TOPBP1, POU2F1, YES1, SINHCAF, TPD52, AIF1L, TRIP13, WDHD1, RPS15A, GCNT2, TAF4B, MED12L, RBM38, KCNG3, HMGB3, PRKCQ,
CBX5, ZIK1, RCC2, LCK, RP11-561N12.2, ZNF841, RP11-53I6.1, RP11-478C6.6, PANK3, ZNF107, DEPDC1B, ARHGAP19, NUP153, ZNF354C, JMJD1C, UBA2, PCLO, MRGBP, STK26, PIK3R5, H3C3, PHLPP1, RIMS3, KRT18P65, RPL23AP71,
ZNF813, ADD2, CRIPTO, TAF4, SP4, ZFP42, UBTFL3, BNIP3P9, ALMS1, RP11-79L9.2, ZNF257, PRIM1, PPIA, CBX3, KRT18P42, TDRP, CH17-53B9.2, OR2X1P, PGK1, H4C14, AGPAT5, NKAIN1, RFWD3, LARS1, CCT6A

Transcription factor: ZNF730 (zinc finger protein 730)
